# regulation of mRNA stability involved in cellular response to UV

Organism: Homo sapiens
Source: Gene Ontology annotations
Aspect: biological process
Evidence codes: IMP mutant phenotype

Any regulation of mRNA stability that is involved in cellular response to UV.

Genes annotated directly (1):
- NPM1 (nucleophosmin 1): involved in, IMP PMID:12080348

Identifier: GO:1902629
Synonyms: regulation of mRNA stability involved in cellular response to ultraviolet light stimulus; regulation of mRNA stability involved in cellular response to ultraviolet radiation stimulus; regulation of mRNA stability involved in cellular response to UV light stimulus; regulation of mRNA stability involved in cellular response to UV radiation stimulus
Parent terms: is a regulation of mRNA stability; part of cellular response to UV
